Organism: Homo sapiens
Source: miEAA, GO Annotations indirect mature

microRNAs (15):
- hsa-miR-6090
- hsa-miR-4669
- hsa-miR-34a-5p
- hsa-miR-6749-3p
- hsa-miR-339-5p
- hsa-miR-424-5p
- hsa-miR-5587-3p
- hsa-miR-3657
- hsa-miR-6845-3p
- hsa-miR-9-5p
- hsa-miR-7113-3p
- hsa-miR-155-5p
- hsa-miR-296-3p
- hsa-miR-1247-3p
- hsa-miR-569

microRNA set: positive regulation of microglial cell mediated cytotoxicity (GO:1904151)
